Organism: Mus musculus
Source: Gene Ontology annotations
Aspect: molecular function
Evidence codes: IEA electronic annotation; ISO sequence orthology; ISS sequence or structural similarity

Genes annotated directly (2):
- Ca1 (carbonic anhydrase 1): enables, IEA; ISS; ISO
- Ca2 (carbonic anhydrase 2): enables, IEA; ISS; ISO

GO term: cyanamide hydratase activity
Catalysis of the reaction: urea = cyanamide + H2O.
Identifier: GO:0018820
Parent terms: is a hydro-lyase activity
